Organism: Xenopus tropicalis
Source: Alliance of Genome Resources disease annotations
Evidence codes: IEA electronic annotation

Associated genes (1):
- ctnnd1 (catenin delta 1): implicated via orthology, IEA based on CTNND1 (Hsa)

Disease: blepharocheilodontic syndrome 2
A blepharocheilodontic syndrome that has material basis in heterozygous mutation in the CTNND1 gene on chromosome 11q12.
Identifier: DOID:0080346
Synonyms: BCDS2; CTNND1-related condition
Parent terms: is a blepharocheilodontic syndrome
